Organism: Homo sapiens
Source: Harmonizome dataset GO Biological Process Annotations 2025
Set type: biological process
Association: gene-biological process associations from curated gene annotations
Measurement: association by literature curation

Genes (12):
- GUCY1A1 (guanylate cyclase 1 soluble subunit alpha 1)
- NPR1 (natriuretic peptide receptor 1)
- GUCY2F (guanylate cyclase 2F, retinal)
- GUCY2D (guanylate cyclase 2D, retinal)
- GUCY1B1 (guanylate cyclase 1 soluble subunit beta 1)
- NPPC (natriuretic peptide C)
- NPPA (natriuretic peptide A)
- GUCY2C (guanylate cyclase 2C)
- NPRL2 (NPR2 like, GATOR1 complex subunit)
- PDE2A (phosphodiesterase 2A)
- NPPB (natriuretic peptide B)
- PDE9A (phosphodiesterase 9A)

Gene set: cGMP metabolic process
The chemical reactions and pathways involving cyclic GMP, guanosine 3',5'-phosphate. (Gene Ontology, GO_0046068)
Link: http://amigo.geneontology.org/amigo/term/GO:0046068
